epidermal growth factor receptor signaling pathway
Xenopus laevis, Gene Ontology annotations

The series of molecular signals initiated by binding of a ligand to the tyrosine kinase receptor EGFR (ERBB1) on the surface of a cell. The pathway ends with regulation of a downstream cellular process, e.g. transcription.

Identifier: GO:0007173
Synonyms: EGF receptor signaling pathway; EGF receptor signalling pathway; EGFR signaling pathway; epidermal growth factor receptor signalling pathway; ERBB1 signaling pathway; receptor tyrosine-protein kinase erbB-1 signaling pathway
Parent terms: is a ERBB signaling pathway
Aspect: biological process
Evidence codes: IEA electronic annotation; ISS sequence or structural similarity

Genes annotated directly (2):
- garem1.S (GRB2 associated regulator of MAPK1 subtype 1 S homeolog): acts upstream of or within, ISS
- sack1a.L (scaffolding CK1 anchoring protein A L homeolog): acts upstream of or within, ISS

Genes annotated directly: acts upstream of or within, IEA (4):
- btc.L (betacellulin L homeolog)
- btc.S (betacellulin S homeolog)
- ereg.L (epiregulin L homeolog)
- ereg.S (epiregulin S homeolog)
